# 12007417

Organism: Mus musculus
Source: miEAA, miRBase Pubmed precursor

microRNAs (88):
mmu-let-7a-1, mmu-let-7a-2, mmu-let-7b, mmu-let-7c-1, mmu-let-7c-2, mmu-let-7d, mmu-let-7e, mmu-let-7f-1, mmu-let-7f-2, mmu-let-7g, mmu-let-7i, mmu-mir-101a, mmu-mir-122, mmu-mir-124-1, mmu-mir-124-2, mmu-mir-124-3, mmu-mir-125a, mmu-mir-125b-1, mmu-mir-125b-2, mmu-mir-126a, mmu-mir-127, mmu-mir-128-1, mmu-mir-128-2, mmu-mir-129-1, mmu-mir-129-2,
mmu-mir-130a, mmu-mir-132, mmu-mir-133a-1, mmu-mir-133a-2, mmu-mir-134, mmu-mir-135a-1, mmu-mir-135a-2, mmu-mir-136, mmu-mir-137, mmu-mir-138-1, mmu-mir-138-2, mmu-mir-139, mmu-mir-140, mmu-mir-141, mmu-mir-142a, mmu-mir-143, mmu-mir-144, mmu-mir-145a, mmu-mir-146a, mmu-mir-148a, mmu-mir-149, mmu-mir-150, mmu-mir-151, mmu-mir-152, mmu-mir-153,
mmu-mir-154, mmu-mir-155, mmu-mir-15a, mmu-mir-15b, mmu-mir-16-1, mmu-mir-16-2, mmu-mir-18a, mmu-mir-19b-1, mmu-mir-19b-2, mmu-mir-1a-1, mmu-mir-1a-2, mmu-mir-20a, mmu-mir-21a, mmu-mir-22, mmu-mir-23a, mmu-mir-23b, mmu-mir-24-1, mmu-mir-24-2, mmu-mir-26a-1, mmu-mir-26a-2, mmu-mir-26b, mmu-mir-27a, mmu-mir-27b, mmu-mir-29a, mmu-mir-29b-1,
mmu-mir-29b-2, mmu-mir-29c, mmu-mir-30a, mmu-mir-30b, mmu-mir-30c-1, mmu-mir-30c-2, mmu-mir-30d, mmu-mir-30e, mmu-mir-9-1, mmu-mir-9-2, mmu-mir-9-3, mmu-mir-99a, mmu-mir-99b
